ZNF821 (zinc finger protein 821)
Homo sapiens, ChEA3 tissue library, brain

Content: genes co-expressed with the factor in samples of this tissue

Co-expressed genes (300):
TUBB2B, SBK1, CELF3, NSG1, L1CAM, RPS20P23, APC2, RP11-108F13.2, KDM6B, BECN2, OR10J2P, GPC2, CELSR3, ACTL6B, LDB1, IGLON5, INA, RP11-91P24.3, MTND1P2, PAX2, SKOR1, CAMSAP3, LEUTX, TLCD3B, TUBB3,
CDK5R1, AC090958.5, SAMD14, SREBF2, SCRT1, LHFPL7, SEMA6C, PODXL2, NCAM1, SMPD3, CRMP1, ELAVL3, GDAP1L1, KIF21B, LHX1, SEPTIN3, ARHGAP33, TUBB2A, CBARP, EVL, PCBP4, ATCAY, RXRB, CACNG7, SCRT2,
CNIH2, TMEM132A, DPYSL5, RP11-302F12.1, CNTFR, MARCKSL1, CACNA2D2, ASIC1, CARMIL3, DUSP8, CSNK1E, DPYSL3, ZNF692, SRRM4, MAP6, MAB21L1, GPRIN1, CHD3, STMN4, EEF2, ANO8, HOXC13, ZMIZ1, PNMA1, MAPT,
PRR36, PLPPR3, BAG6, MATCAP1, GPSM1, NRXN2, CACNG4, PLPPR2, SLC26A3, CTIF, ATN1, RP11-816B4.1, NYAP1, EBF3, KCTD7, CH17-248H7.3, BASP1, PHF1, TMEM35A, WDR82, GPR45, EFNA2, B4GALNT4, CRTC1, MTCL2,
LRRC4B, ACAP3, GDI1, CADM4, MAST1, PRRC2B, NUMA1, STMN3, DPYSL4, NSG2, AKAP8L, MYT1, DBN1, STMN2, GNAS, AUTS2, BRSK2, MAGED4B, RUSC2, CACNA1H, STRN4, PACS2, MAGED4, CELF5, SBF1,
GNB1, PRRC2A, SNN, PTPRS, ISLR2, GRIN2D, MAZ, TMEM63B, USP11, RAI1, TBKBP1, PKIA, CH17-164J11.1, TNPO2, C14orf132, KIF3C, DGCR2, RAB11B, DLGAP4, OTOP1, SSBP3, GNB2, IGSF21, NXPH4, SF3A2,
MMP24, DCHS1, SLC35E2B, PTOV1, UNCX, CYP26B1, NLGN2, ZNF358, PDZD4, KCNQ2, AP000349.1, AP000349.2, MAPK8, PIP4K2B, SEZ6L2, LMTK3, MIOS, TTYH3, GRIK5, LHFPL4, DOK4, FBXL19, MARCHF4, APBA2, LBX1,
SYT4, MAST2, WNK2, PLEKHA6, NOVA2, C1QL4, RP11-459D20.1, CSDC2, DNAJB5, BRSK1, CACNB3, MGAT3, PPP2R1A, GBA2, PHF2, HS6ST1, TRIM67, ATAT1, CIC, ARMCX1, ATXN7L3, VSTM2L, PRR12, DAB2IP, SHISA6,
CACFD1, TMEM151B, FUT7, CLIP2, SF1, RALGDS, PPFIA3, TESK1, REM2, TSPYL4, TP53I11, MBTPS1, IRF2BP1, ATXN2L, LHX5, KIF1A, UBA1, HDAC5, SHLD2P2, POLR2A, EVI5L, PIP5K1C, PPP2R5B, DNER, MIDN,
FAM131B, RBFOX2, CELSR2, TLE5, APBB3, DTX1, ANKRD13B, GPR162, DOC2B, FASN, NMNAT2, ADAMTS10, TMEM259, REEP2, ZBTB18, NCKAP5L, CIRBP, RAC3, ZCCHC12, ADGRL1, GMIP, WBP1, TMEM240, DCAF15, PLXNB1,
PRRT2, SHF, SKI, KLC1, DTX3, ARHGEF10L, TRIM3, SPSB3, RGMB, DUSP26, PLXNA1, SLC25A29, TLR9, CAMK2N2, DISP2, KCTD2, RHEBP3, MADD, SHISA7, SEZ6, ABCA3, ATP1A3, CLSTN3, TMEM132E, ZNF646,
CDKN2D, GNG2, OBSCN, PTMS, CNNM4, MEN1, ST8SIA2, H1-10, PAK5, PLD3, ZMIZ2, MDGA1, RASA4, FXYD6, KLC2, PKN1, PRRT4, TAGLN3, SCAMP5, SCAF1, TERF2IP, MEGF8, ZNF853, RERE, BTBD2
